GO term: peptide metabolic process
Species: Bos taurus
Database: Gene Ontology annotations
Description: The chemical reactions and pathways involving peptides, compounds of two or more amino acids where the alpha carboxyl group of one is bound to the alpha amino group of another.
Identifier: GO:0006518
Synonyms: peptide metabolism
Parent terms: is a metabolic process
Child terms with annotated genes: peptide modification (5); peptide biosynthetic process (12); peptide catabolic process (16); peptide stabilization (1)
Aspect: biological process
Evidence codes: IBA biological aspect of ancestor; IEA electronic annotation; ISS sequence or structural similarity

Genes annotated directly (3):
- ABCB9 (ATP binding cassette subfamily B member 9): involved in, IEA
- MME (membrane metalloendopeptidase): involved in, ISS
- PAM (peptidylglycine alpha-amidating monooxygenase): involved in, IEA

Genes annotated directly: involved in, IBA (4):
CPE, CPD, CPZ, CPN1

Shown not to apply (1):
- AEBP1 (AE binding protein 1): involved in, IBA

Further genes annotated to more specific terms (31):
ELANE NPEPPS LANCL1 TPP1 GSS GCLC ANPEP LTA4H PCSK1 KLK5 ERAP2 CPA4 IDE LVRN MRPS11 CPQ ERAP1 TRHDE ACE ENPEP GGT1 SLC1A1 TAPBP LANCL2 AASDH
LANCL3 GCLM CTSH BDH2 ADAMTS13 KLK7
